Phenotype: abnormally abaxially mislocalized anterior foregut
Species: Xenopus laevis
Database: Xenbase phenotype annotations
Description: Abnormal(ly) mislocalized abaxially of anterior foregut (Temporary definition).
Identifier: XPO:0115768

Genes whose perturbation gives this phenotype (1):
- tbx20.L (T-box 20 L homeolog): mRNA injection PMID:14550786
